Organism: Caenorhabditis elegans
Source: TargetScan Worm 6.2
Method: predicted from conserved seed matches in 3' UTRs; 8mer sites are usually the strongest, then 7mer-m8 and 7mer-A1

Predicted targets with a conserved site (381):
F17C11.1, gei-13, F55G1.1, cka-1, syd-2, tmyb-1, sup-17, raga-1, gcy-28, klp-4, bar-1, T20B12.7, npr-23, ZC449.7, dtmk-1, acly-1, sad-1, rop-1, F35H12.6, flp-25, F59C12.3, E01G6.2, gras-1, lact-3, vha-16,
egl-27, nhr-48, pkc-1, gen-1, flp-10, popl-7, vha-3, tsp-1, dct-1, T05B4.12, C01G5.5, eat-6, catp-6, F14H12.3, mpk-1, somi-1, gpaa-1, nfki-1, lag-2, F57G12.1, F52F12.9, F54C8.7, ZK816.1, pkc-2, alh-4,
ZK858.6, C17E4.10, ace-3, zyx-1, adah-1, ZC328.3, vha-5, egl-10, ttyh-1, vha-8, sdn-1, ncs-2, lpr-3, H01G02.1, Y32F6B.1, ric-4, npr-40, gcs-1, C06E4.2, kpc-1, ptr-24, rnr-1, F36G3.1, fkh-2, R08C7.12,
alh-9, fbn-1, unc-44, wdr-37, vha-15, F17C11.4, tmc-1, mig-39, sel-1, vha-9, ets-4, dbd-5, nssp-84, tag-275, syg-2, cdh-9, T23B5.3, F32B5.7, lst-1, chn-1, dpy-23, serp-1.2, ceh-38, vha-17, T05C1.1,
pqn-63, T23F11.4, H14A12.3, npr-41, cec-3, aakb-2, T10B10.4, emc-1, patr-1, nep-1, dbt-1, ttll-5, C37A5.11, cnc-2, hpk-1, sek-1, pde-2, skat-1, cbs-1, K10D3.4, qdpr-1, tiar-1, rga-2, aps-3, ZK632.10,
F09E5.8, pitp-1, aipr-1, nhr-71, H27A22.1, lpr-4, M106.8, asd-2, F26A1.1, ntfc-1, lron-11, dpy-10, gly-3, pst-2, T05B4.10, K02E10.7, dpy-2, dhs-17, pap-1, blmp-1, jun-1, rpia-1, mlk-1, nlp-53, bckd-1B,
dkf-2, Transketolase, rga-9, PHD-finger, F43C9.2, K08E7.6, F52G3.1, chup-1, C48E7.1, cwn-2, ifb-2, catp-7, F58G1.7, pept-3, mct-6, pfn-2, vha-10, selt-1.1, aex-4, tex-2, ben-1, F13B12.6, apa-2, cal-4, cpg-22,
Y54G2A.26, AH9.1, exc-9, C48B4.3, cky-1, C33C12.10, R11G10.4, stn-1, daf-16, C52B9.4, ceh-37, nex-1, frm-4, Y69H2.3, F40E10.5, twk-7, acs-1, T06F4.1, lir-3, nep-26, vha-19, vha-4, mig-38, C15H9.4, jmjd-5,
rbc-1, dpsm-1, lgc-47, egl-44, cuticlin, gmeb-2, F22H10.6, dyc-1, ace-1, T24G10.2, Y59E9AL.4, emc-2, D2092.6, F09F7.5, mxl-3, C04F12.8, unc-18, chitinase, cutl-24, uda-1, vha-2, nrfl-1, F58D5.5, nssp-16, F47F2.1,
lgc-50, sax-2, gale-1, nhr-1, ccdc-47, rnf-5, F49C12.12, nssp-70, pptr-2, R148.5, gly-13, egl-8, C50F4.16, slc-17.7, chdp-1, hpo-35, CC8.1, T07D4.2, vha-14, snf-3, ifa-4, F30A10.3, phospholipase, nac-3, F25B3.2,
R06C1.4, phb-2, bcl-7, Y76A2B.4, lin-59, vha-12, SR-famC, dhhc-14, hpo-18, mfsd-10, phat-5, hyl-2, catp-8, cal-1, C09D4.4, pqn-67, memo-1, let-363, saps-1, rbc-2, ZK652.8, rfk-1, kin-20, F37B12.3, perm-3,
mrp-6, B0495.7, msrp-7, T10H10.2, ntl-4, unc-11, ras-2, phat-4, prx-14, smk-1, pho-7, pho-5, mlc-1, ooc-5, mom-5, C38H2.2, C48B6.10, lin-14, cdgs-1, exc-7, grl-4, Y22D7AR.6, copb-2, frm-8, C09D4.1,
vha-1, nhr-23, lin-26, nos-3, plc-3, cebp-1, fipp-1, Y106G6E.4, ser-4, cebp-2, ufm-1, K03H1.7, R02E12.5, age-1, blos-2, C24A3.2, C11D2.4, ZK863.8, D2045.7, egl-46, myrf-2, B0403.3, F52D10.6, asns-2, tbc-6,
Y49G5B.1, aakg-4, scpl-3, sqst-1, glt-6, ndrr-2, pacs-1, T02G5.7, pqn-73, tbc-7, gpx-5, ced-3, cogc-5, F49E2.5, ztf-11, Peroxidase, aakb-1, vha-13, F49C12.11, F57B7.2, unk-1, vha-11, snx-14, T25B9.3, Y57G11C.8,
abts-3, ncx-1, gpa-7, ttx-1, scl-3, mex-3, F45E1.1, gon-2, cht-1, nosr-1, chs-2, vha-20, F31E8.4, nkb-3, emc-6, clc-2, F09G8.7, T18D3.9, mec-8, T19A5.3, transpeptidase, C09F5.1, unc-33, F38E9.1, snf-11,
F21D5.5, tth-1, rict-1, T05B4.9, arx-7, sma-9

microRNA family (representative): cel-miR-1
